Relations of Homo sapiens PER3 in curated interaction databases, through Pathway Commons

PER3 interacts with ANKRD36 (BioGRID) [PMID 26496610]; ANKRD36B (IntAct) [PMID 26496610]; ATM (IntAct/BioGRID) [PMID 21070773]; AVL9 (IntAct/BioGRID) [PMID 26496610]; BMAL1 (HPRD) [PMID 14701732]; CCDC88A (IntAct/BioGRID) [PMID 26496610]; CHEK2 (IntAct/BioGRID) [PMID 21070773]; CLOCK (HPRD) [PMID 14701732]; CLUH (BioGRID) [PMID 33961781]; CRY1 (HPRD) [PMID 10428031]; CRY2 (IntAct/BioGRID/HPRD) [PMID 14701732, 26496610]; CSNK1D (BIND/HPRD) [PMID 11865049, 15800623]; CSNK1E (BioGRID/HPRD) [PMID 10899319, 14701732]; DHRS2 (IntAct/BioGRID) [PMID 30021884]; EMB (BioGRID) [PMID 33961781]; FANCA (BioGRID) [PMID 28215707]; FAT3 (BioGRID) [PMID 33961781]; MIB1 (IntAct/BioGRID) [PMID 26496610]; PER1 (BioGRID/HPRD) [PMID 10837028, 33961781]; PER2 (BioGRID/HPRD) [PMID 10837028]; SCGB1D2 (BioGRID) [PMID 33961781]; SP1 (HPRD) [PMID 7622044].
PER3 is in a complex with CRY1 (IntAct) [PMID 14681455, 23887727]; CRY2 (IntAct) [PMID 14681455, 23887727].